Hermansky-Pudlak syndrome
Caenorhabditis elegans, Alliance of Genome Resources disease annotations

A syndrome characterized by oculocutaneous albinism, bleeding problems due to platelet storage pool defect, visual impairment and lysosomal accumulation of ceroid lipofuscin.

Identifier: DOID:3753
Synonyms: Hermanski-Pudlak syndrome; HPS
Parent terms: is a platelet storage pool deficiency; is a Inherited Blood Coagulation Disease; is a Syndromic Oculocutaneous Albinism
Child terms with annotated genes: Hermansky-Pudlak syndrome 1 (2); Hermansky-Pudlak syndrome 2 (2); Hermansky-Pudlak syndrome 5 (1); Hermansky-Pudlak syndrome 10 (1)
Evidence codes: IEA electronic annotation; IMP mutant phenotype; IPI physical interaction

Associated genes (15):
- aat-1 (Large neutral amino acids transporter small subunit 1): implicated via orthology, IEA based on Slc7a11 (Mmu)
- aat-3 (Large neutral amino acids transporter small subunit 1): implicated via orthology, IEA based on Slc7a11 (Mmu)
- apb-3 (AP-3 complex subunit beta): implicated via orthology, IEA based on AP3B1 (Hsa)
- blos-1 (Biogenesis of lysosome-related organelles complex 1 subunit 1): implicated via orthology, IEA based on Blos1 (Dme), bloc1s1 (Dre)
- blos-2 (Biogenesis of lysosome-related organelles complex 1 subunit 2): implicated via orthology, IEA based on bloc1s2 (Dre)
- ccz-1 (Vacuolar fusion protein CCZ1 homolog): implicated, IMP (t2170) PMID:20519582; IMP (t2070) PMID:20519582; IMP (t2129) PMID:20519582
- dsbn-1 (Dysbindin protein homolog): implicated, IPI PMID:22916203
- glo-1 (Ras-related protein Rab): implicated via orthology, IEA based on Rab38 (Rno)
- glo-2 (Biogenesis of lysosome-related organelles complex 1 subunit 6;Biogenesis of lysosome-related organelles complex 1 subunit 7): implicated, IMP (zu455) PMID:22916203
- kxd-1 (KxDL domain-containing protein): implicated via orthology, IEA based on Kxd1 (Mmu)
- M57.2 (Geranylgeranyl transferase type-2 subunit alpha;Protein geranylgeranyltransferase type II): implicated via orthology, IEA based on Rabggta (Mmu)
- snpn-1 (SNAPIN protein homolog): implicated, IMP (tm1892) PMID:22916203
- vps-33.1 (Vacuolar protein sorting-associated protein 33A): implicated via orthology, IEA based on Vps33a (Mmu)
- W09G3.6 (HPS5-like beta-propeller domain-containing protein;RING-type domain-containing protein): implicated via orthology, IEA based on HPS5 (Hsa)
- Y73B6BL.289 (Biogenesis of lysosome-related organelles complex 1 subunit 2): implicated via orthology, IEA based on bloc1s2 (Dre)

Further genes annotated to more specific terms (2):
- aex-6 (small monomeric GTPase)
- apd-3 (AP-3 complex subunit delta;AP-3 complex subunit delta domain-containing protein)
